Organism: Mus musculus
Source: CellMarker 2.0
Tissue: Embryo
Condition: normal

Marker genes (13):
- Ptprz1 (protein tyrosine phosphatase receptor type Z, polypeptide 1): experiment (PMID 32857879)
- Wif1 (Wnt inhibitory factor 1): experiment (PMID 32857879)
- Frzb (frizzled-related protein): experiment (PMID 32857879)
- Sema6a (sema domain, transmembrane domain (TM), and cytoplasmic domain, (semaphorin) 6A): experiment (PMID 32857879)
- Adgrg1 (adhesion G protein-coupled receptor G1): experiment (PMID 32857879)
- Dpysl3 (dihydropyrimidinase-like 3): experiment (PMID 32857879)
- Nkd2 (naked cuticle 2): experiment (PMID 32857879)
- Sox5 (SRY (sex determining region Y)-box 5): experiment (PMID 32857879)
- Hes5 (hes family bHLH transcription factor 5): experiment (PMID 32857879)
- Plp1 (proteolipid protein (myelin) 1): experiment (PMID 32857879)
- Nell2 (NEL-like 2): experiment (PMID 32857879)
- Lypd6 (LY6/PLAUR domain containing 6): experiment (PMID 32857879)
- Ptn (pleiotrophin): experiment (PMID 32857879)

Cell type: Olfactory ensheathing cell, Embryo
Cell Ontology: CL:0011028
Papers: Insights into olfactory ensheathing cell development from a laser-microdissection and transcriptome-profiling approach. Glia 2020 (PMID 32857879)
